# utilization of nitrogen source: absent (Ala-Tyr)

Organism: Saccharomyces cerevisiae S288C
Source: Saccharomyces Genome Database phenotype annotations

Genes whose perturbation gives this phenotype (1):
- DAL5 (allantoate permease): null, classical genetics PMID:16429164

Parent terms: is a utilization of nitrogen source: absent
